Organism: Rattus norvegicus
Source: Gene Ontology annotations
Aspect: molecular function
Evidence codes: IEA electronic annotation; ISO sequence orthology; ISS sequence or structural similarity

Genes annotated directly (4):
- Hmga1 (high mobility group AT-hook 1): enables, ISO
- Polq (DNA polymerase theta): enables, IEA; ISO
- Xrcc5 (X-ray repair cross complementing 5): contributes to, ISO
- Xrcc6 (X-ray repair cross complementing 6): enables, IEA; ISO

Genes annotated directly: enables, ISS; IEA; ISO (4):
Polg, Hmga2, Poll, Polb

GO term: 5'-deoxyribose-5-phosphate lyase activity
Catalysis of the reaction: a 5'-end 2'-deoxyribose-2'-deoxyribonucleotide-DNA = (2E,4S)-4-hydroxypenten-2-al-5-phosphate + a 5'-end 5'-phospho-2'-deoxyribonucleoside-DNA + H+.
Identifier: GO:0051575
Synonyms: 5'-deoxyribose phosphate activity
Parent terms: is a carbon-oxygen lyase activity; is a catalytic activity, acting on DNA
